Organism: Homo sapiens
Source: Harmonizome dataset GeneRIF Biological Term Annotations
Set type: biological term
Association: gene-biological term associations from literature-supported statements describing functions of genes
Measurement: association by literature curation

Genes (16):
ACP1, ACYP2, ADA, ADORA1, CXCL12, CXCR4, IL18R1, IL1A, IL1B, IL1R2, IL1RAP, ITGA1, ITGB1, NDUFAB1, PIK3CG, TP53

Set: acp
